Structure: marginal cell
Species: Caenorhabditis elegans
Database: WormBase anatomy annotations
Description: a type of pharyngeal cell that connects basement membrane to the apices of triangle-shaped pharyngeal lumen.
Identifier: WBbt:0003673
Parent terms: is a pharyngeal cell; is a interfacial epithelial cell
Child terms with annotated genes: mc3 (491); mc2 (516); mc1 (312)
Further genes annotated only to more specific terms: 700

Genes expressed here (41):
- abf-2 (Antibacterial factor-related peptide 2): WBPaper00005130
- abu-14 (Activated in Blocked Unfolded protein response): WBPaper00024440
- alp-1 (LIM zinc-binding domain-containing protein;PDZ and LIM domain protein Zasp): WBPaper00026945
- C15H9.9 (Protein sleepless): WBPaper00024440
- C29H12.6 (uncharacterized protein): partial, WBPaper00005281 | uncertain, WBPaper00005281
- ceh-22 (Homeobox domain-containing protein;Homeobox protein ceh-22): WBPaper00005167; WBPaper00006411 | enriched, WBPaper00061340 | uncertain, WBPaper00006411
- cfz-2 (Frizzled-2): uncertain, WBPaper00028754
- cyp-13A12 (Cytochrome P450): WBPaper00042573
- cyp-33E2 (CYtochrome P450 family): WBPaper00038127
- D2096.6 (DUF5346 domain-containing protein): WBPaper00042274
- dgn-1 (Dystroglycan 1): WBPaper00027321
- egl-4 (cGMP-dependent protein kinase;cGMP-dependent protein kinase egl-4): WBPaper00004562
- elt-4 (putative transcription factor elt-4): partial, WBPaper00006178
- glt-6 (Putative sodium-dependent excitatory amino acid transporter glt-6): WBPaper00005281
- gpn-1 (GlyPicaN): uncertain, WBPaper00028754
- hil-1 (Histone H1.X): WBPaper00005366
- ifa-1 (Intermediate filament protein A;Intermediate filament protein ifa-1): WBPaper00006137
- ifb-1 (Intermediate filament protein ifb-1): WBPaper00004761; WBPaper00006428
- igcm-1 (B-cell receptor CD22-like): WBPaper00033047 | enriched, WBPaper00061340
- inx-6 (Innexin-6): WBPaper00005996
- kin-19 (Casein kinase I isoform alpha): WBPaper00037047
- klp-3 (Kinesin-like protein;Kinesin-like protein klp-3): WBPaper00002848
- lev-11 (Levamisole resistant protein 11;Tropomyosin;Tropomyosin isoforms a/b/d/f;Tropomyosin isoforms c/e): partial, WBPaper00004944
- ltd-1 (Lim and transglutaminase domain protein ltd-1): WBPaper00005491; WBPaper00038444
- marg-1 (pharyngeal MARGginal cell marker): WBPaper00046090
- myo-2 (Myosin-2): WBPaper00002011 | uncertain, WBPaper00002011
- olrn-1 (G_PROTEIN_RECEP_F1_2 domain-containing protein): WBPaper00031175
- pash-1 (DRBM domain-containing protein): WBPaper00044287 | enriched, WBPaper00061340
- pax-1 (Paired box protein 1 homolog): WBPaper00028549; WBPaper00037040 | enriched, WBPaper00061340
- peb-1 (FLYWCH-type zinc finger-containing protein peb-1): WBPaper00004526
- pha-4 (Defective pharyngeal development protein 4): WBPaper00003068 | enriched, WBPaper00061340
- plr-1 (putative E3 ubiquitin-protein ligase plr-1): WBPaper00046126
- rcan-1 (Calcipressin-like protein): WBPaper00005829
- sma-1 (Spectrin beta chain): WBPaper00040002
- sma-3 (Dwarfin sma-3): WBPaper00046090
- sms-5 (Sphingomyelin synthase-related 2): WBPaper00057293
- tat-3 (Phospholipid-transporting ATPase): WBPaper00032240
- ttx-1 (Homeobox protein ttx-1): WBPaper00004879 | enriched, WBPaper00061340
- unc-120 (Serum response factor homolog): WBPaper00053557
- vab-19 (ANK_REP_REGION domain-containing protein): WBPaper00006290
- vav-1 (Protein vav;Protein vav-1): WBPaper00026850 | enriched, WBPaper00061340

Genes expressed here: WBPaper00035910 (8):
- nas-1 (Zinc metalloproteinase nas-1)
- nas-14 (Zinc metalloproteinase nas-14)
- nas-15 (Zinc metalloproteinase nas-15)
- nas-19 (Zinc metalloproteinase nas-19)
- nas-25 (Zinc metalloproteinase nas-25)
- nas-4 (Metalloendopeptidase;Zinc metalloproteinase nas-4)
- nas-5 (Zinc metalloproteinase nas-5)
- nas-7 (Zinc metalloproteinase nas-7)

Genes expressed here: WBPaper00044287 (12):
- C33A11.2 (Aa_trans domain-containing protein)
- cri-1 (Headcase middle domain-containing protein)
- cyld-1 (ubiquitinyl hydrolase 1)
- F09G2.2 (Protein CNPPD1)
- fcho-1 (FCH domain only protein 2)
- kin-14 (Tyrosine-protein kinase)
- magu-1 (MAGUK family)
- nemp-1 (Nuclear envelope integral membrane protein)
- pink-1 (Serine/threonine-protein kinase pink-1, mitochondrial)
- R05G6.10 (Ras-GEF domain-containing family member 1B;Ras-GEF domain-containing protein)
- smim-14 (Small integral membrane protein 14)
- Y105E8A.14 (E3 ubiquitin-protein ligase)

Genes expressed here: enriched, WBPaper00061340 (293):
scd-1, sec-61.G, T05H4.15, crld-1, T14G8.3, lst-1, chtl-1, rabr-1, nhr-61, F09B12.7, ZK512.1, srz-83, nep-16, sel-10, ZK265.7, txt-12, dap-3, ergi-1, igcm-4, sco-1, trap-2, mrps-2, trap-1, F35D11.3, C15C8.4,
C53B7.3, K01C8.2, pes-4, C14B1.2, nhr-194, tmyb-1, hrpa-2, F10E7.6, K07A1.10, fbxb-67, C36H8.1, mma-1, ile-1, K06H7.7, mrpl-18, ZK899.2, tmem-218, C01A2.1, Y65A5A.1, ces-2, F38A1.8, W03F9.4, W05B2.2, mrps-9, F28B4.4,
Y73B6A.3, hum-1, C04A2.15, srb-5, F07H5.13, ZK742.4, die-1, itm-2, sec-61.B, M03D4.4, fbxc-25, ZK262.2, R09E10.5, W04H10.5, C44B7.11, gadr-3, T12A7.2, agr-1, sec-62, mrps-30, M110.10, F59B10.3, lgc-27, F17A9.4, etfr-1,
tab-1, rfgp-2, nhr-130, F56D2.3, zmp-2, srlf-27, T09B4.4, efn-2, bath-10, pha-2, atz-1, lron-1, gsr-1, rhi-1, Y61A9LA.7, fbxc-34, ZK836.3, T05H10.4, C06B8.7, mppa-1, F09E10.6, kbrl-1, dnj-27, Y59C2A.2, ari-1.2,
egg-3, ugt-61, ugt-57, ckb-2, tbc-6, nhr-131, piki-1, dve-1, dyci-1, C47D12.4, ntl-2.2, C54E4.4, T02E9.5, ztf-16, slc-30A5, T26C12.3, ZK899.3, F26F2.8, nhr-207, gldi-4, cogc-2, nhr-44, Y73C8B.2, T21D12.7, crt-1,
C35A11.2, sec-16A.1, T27F6.6, T25B2.1, F11E6.8, Y73E7A.6, gpa-15, C53D6.6, ippk-1, ceh-53, R02F2.7, fipr-8, hsp-16.41, elo-6, sec-61.A, nfki-1, vgln-1, Y41E3.8, R10E9.3, fbxc-38, F53F4.16, miga-1, clec-259, C05D11.13, T25G12.11,
sup-37, nas-6, F14B4.1, T28C6.3, cox-18, igcm-3, toc-1, tbx-2, R09D1.12, chts-1, hum-2, K11G12.6, Y73F4A.2, C27F2.9, tbc-3, W04G5.4, EEED8.2, src-2, nhr-206, C53C11.5, kin-33, srpa-68, ZK829.9, C05A9.2, T27E9.6,
Y66D12A.24, zig-4, tsn-1, W03F8.6, F26E4.7, D1053.4, Y54G11A.9, mrps-18A, spi-1, nhr-107, coa-5, egl-26, smf-1, ctg-2, H14N18.4, W04H10.2, cdh-8, T22C1.11, gnrr-4, B0286.1, eps-8, D2005.6, lgc-11, bpl-1, nmrk-1,
ceh-32, cars-1, nfm-1, trap-3, tsp-16, unc-112, F32B5.7, efl-2, F43C11.10, F55A11.1, ina-1, T26E3.5, cest-17, algn-8, K10D3.4, F43G6.16, hyl-1, mig-13, dhs-25, D1022.4, mrpl-4, Y43E12A.2, C14B9.10, ule-2, ptrn-1,
hsp-17, F54C8.7, F53B3.3, F01F1.15, ztf-13, lin-12, mrpl-24, eng-1, tig-2, sel-2, trap-4, pqn-41, C45B11.6, K11H12.5, kal-1, ajm-1, F52E4.5, let-721, ethe-1, T16G12.8, vacl-14, let-630, dao-6, sssh-1, T09A5.15,
F07C3.9, F56A8.9, let-522, C08F8.2, K04G2.12, pdi-1, par-3, C14B9.2, Y43F8C.5, lam-3, F02E9.7, nhr-209, epg-2, ceh-2, hsp-3, F44G4.3, T12G3.4, F32D8.5, Y46G5A.7, mpst-3, H14A12.3, let-413, C37H5.13, spin-2, H28G03.2,
clec-258, ret-1, ddr-2, F23D12.10, F07C4.11, enpl-1, ZK742.3, K10H10.12, gldi-7, mrps-28, ceh-45, cogc-6, ugt-11, srlf-35, Y67D8C.9, pdi-6, tram-1, ZK792.1
